Organism: Homo sapiens
Source: Human Phenotype Ontology gene annotations

Genes with this phenotype in their diseases (1):
- KYNU (kynureninase): vertebral, cardiac, renal, and limb defects syndrome 2 (OMIM:617661, 3/3)

Phenotype: Elevated circulating 3-hydroxykynurenine concentration
The concentration of 3-hydroxykynurenine in the blood circulation is above the upper limit of normal.
Identifier: HP:6000776
Parent terms: is a Abnormal vertebral body morphology; is a Abnormal circulating non-proteinogenic amino acid concentration
